Organism: Canis lupus familiaris
Source: Gene Ontology annotations
Aspect: biological process
Evidence codes: IBA biological aspect of ancestor; IEA electronic annotation

Genes annotated directly (1):
- ACP4 (acid phosphatase 4): involved in, IBA; IEA

GO term: negative regulation of ERBB4 signaling pathway
Any process that stops, prevents or reduces the frequency, rate or extent of ERBB4 signaling pathway.
Identifier: GO:0120154
Parent terms: is a negative regulation of ERBB signaling pathway
Regulates: negatively regulates ERBB4 signaling pathway
